# CARD8 inflammasome complex

Organism: Canis lupus familiaris
Source: Gene Ontology annotations
Aspect: cellular component
Evidence codes: IEA electronic annotation

An inflammasome complex that consists of CARD8 and CASP1.

Genes annotated directly (1):
- CARD8 (caspase recruitment domain family member 8): part of, IEA

Identifier: GO:0140634
Parent terms: is a canonical inflammasome complex
